lymphangioblast cord
Danio rerio, ZFIN single-gene phenotypes, by affected structure or process

The primordial vasculature that will develop into lymph vessels.  The lymphangioblast cord is composed of lymphangioblast or lymph endothelial cells in a solid linear mass called a cord.  The cord then undergoes morphogenesis to form the lumen of the vessel.

Identifier: ZFA:0005605
Synonyms: parachordal lymphangioblast string
Parent terms: is a anatomical entity; is a primordial vasculature
Aspect: zebrafish anatomy

Genes whose perturbation gives this phenotype (15):
- aggf1 (angiogenic factor with G-patch and FHA domains 1): (cell decreased amount) AB + MO1-aggf1 ZDB-PUB-121206-18; (cell decreased amount) AB + MO2-aggf1 ZDB-PUB-121206-18
- ccbe1 (collagen and calcium binding EGF domains 1): (lymphangioblast decreased amount) hu5333Tg; y1Tg + MO1-ccbe1 ZDB-PUB-131029-2; (absent) y1Tg + MO1-ccbe1 ZDB-PUB-140502-15
- dhx15 (DEAH-box helicase 15): (decreased amount) dhx15<idb1/idb1>; la116Tg; zf3396Tg ZDB-PUB-211022-4
- dll4 (delta like canonical Notch ligand 4): (absent) hu4453Tg + MO3-dll4 + MO4-dll4 ZDB-PUB-101213-1; (absent) y1Tg + MO3-dll4 + MO4-dll4 ZDB-PUB-101213-1; (lymphangioblast decreased amount) hu5333Tg; y1Tg + MO4-dll4 ZDB-PUB-131029-2; 1 more
- flt4 (fms related receptor tyrosine kinase 4): (absent) y1Tg + MO3-flt4 ZDB-PUB-140502-15
- ftr82 (finTRIM family, member 82): (absent) y1Tg + MO2-ftr82 ZDB-PUB-170119-3
- itga9 (integrin subunit alpha 9): (lymphangioblast decreased amount) y1Tg; y206Tg + MO3-itga9 ZDB-PUB-150307-2; (lymphangioblast decreased amount) y1Tg; y206Tg + MO2-itga9 ZDB-PUB-150307-2
- itgb1b (integrin subunit beta 1b): (absent) itgb1b<mi371/mi371>; y1Tg ZDB-PUB-180829-4
- mir126a (microRNA 126a): (decreased length) y1Tg + CRISPR1-mir126a + CRISPR2-mir126a ZDB-PUB-161030-17; (hypoplastic) y1Tg + CRISPR1-mir126a + CRISPR2-mir126a ZDB-PUB-161030-17; (decreased length) y1Tg + CRISPR1-mir126a + CRISPR4-mir126a ZDB-PUB-161030-17; 2 more
- nrp2a (neuropilin 2a): (absent) y1Tg + MO1-nrp2a ZDB-PUB-100719-62
- prkd1 (protein kinase D1): (malformed) y1Tg + MO1-prkd1 (AB) ZDB-PUB-130805-28; (malformed) y1Tg + MO2-prkd1 (AB) ZDB-PUB-130805-28
- sox32 (SRY-box transcription factor 32): (decreased length) sox32<ta56/ta56>; y1Tg ZDB-PUB-150521-5; (decreased length) nz101Tg + MO3-sox32 ZDB-PUB-150521-5
- tgfbr3 (transforming growth factor, beta receptor III): (spatial pattern) tgfbr3<una202/una202>; y1Tg + MO2-tgfbr3 ZDB-PUB-210707-9; (spatial pattern) y1Tg + MO2-tgfbr3 ZDB-PUB-210707-9
- vegfc (vascular endothelial growth factor c): (absent) vegfc<um18/um18>; y1Tg/y1Tg ZDB-PUB-130322-28; (lymphangioblast decreased amount) vegfc<hu5055/+> ZDB-PUB-140502-15; (absent) vegfc<um18/+>; y1Tg ZDB-PUB-130322-28; 8 more
- wnt5b (wingless-type MMTV integration site family, member 5b): (decreased length) y1Tg + MO1-wnt5b ZDB-PUB-150521-5
